layer 3 of CCx
Mus musculus (genes given as human orthologs), Harmonizome dataset Allen Brain Atlas Adult Mouse Brain Tissue Gene Expression Profiles

Set type: tissue
Association: gene-tissue associations by differential expression of gene across tissues
Measurement: gene expression by in situ hybridization

High expression (281):
HNF1A, ALAS2, CABCOCO1, MEI4, ZSWIM5, DDIAS, ANTXR1, SASH3, CDH1, PRSS27, ZNF260, HAUS7, MSS51, TAB3, MARCHF9, RGS13, ACBD7, LAMC2, PYGM, ZNF175, PPID, SLC10A1, PSMB11, CDC25B, CARS1,
TMEM217, NSL1, VPS4A, OR4Q3, CPLX3, C4orf36, NFIX, STRBP, TMPRSS12, ZNF569, CORT, ZNF326, MSRB3, MAP3K9, RTKN, CFAP299, DLGAP1, PLEKHS1, STAT4, CIDEA, VPS13A, ARHGEF39, MMP8, LOC100129924, C20orf173,
ARFIP1, MTERF2, PRR16, PGAM5, IL6, CCDC182, PFKM, SLC2A2, PKIB, DEPDC1, R3HDM2, FABP6, PDLIM1, PKNOX2, TOP2B, LHX9, YIPF7, INPP5D, KRTAP15-1, ZNF471, GALNT7, SATB1, PIGC, ANGPTL1, POLR2H,
RNF212, SMC4, CAD, PSD3, HEMK1, CREBBP, DKK3, RNF141, H2BW2, NPM3, PIM3, FHIP1B, DENND5B, LRG1, TMEM44, FSHR, GPI, TRIM32, DLX4, MAN2C1, NPNT, TEX30, NIM1K, SMYD5, ZYG11A,
GALNT9, ZBTB16, JCAD, FYB2, YBX3, MEI1, NDST3, COP1, FXYD4, ATP9B, DUSP3, TRIM23, OPLAH, TOX, DNHD1, SPESP1, CSRNP3, GALE, KIF16B, C3AR1, KLHDC3, ASB9, WDR73, CATSPERD, SPTBN4,
PROCR, FAM229B, SUN1, TMEM81, TBC1D30, OR1B1, PYCR2, TXNL4B, NHERF4, GPR161, PAMR1, SPEF2, SOX14, PUS7L, EPG5, UBL4B, BRD9, HERC4, CDCA3, SERPINI1, CYP2C18, TRHDE, TXNDC16, IGFALS, MADD,
PARD6A, VTI1A, ASAP1, BTBD8, NTSR2, MST1R, LITAF, CYB5R2, MMP10, SMAD5, TES, TRPM5, ZMIZ2, FAAP24, PPIL1, HNRNPU, SCAI, LRATD2, SHBG, FRMD6, CYFIP2, FEZF2, PRSS38, PDZRN3, MTO1,
DAZ2, MLIP, NDUFAF4, SPATA2, ADGRA1, ZBTB42, SULF2, B3GNT4, PARP12, TMEM8B, SHISA5, SOX17, ETV1, HNF4G, NHEJ1, SCHIP1, TWIST2, LDB2, TOGARAM1, KCNIP3, LOC101928761, TRPA1, SLC60A1, PSMC3, CXADR,
CBX1, TGS1, FKBP15, RHPN2, KCNH5, WNT10A, KLHL28, NSD3, TRAK2, PDCD1LG2, NUDT16L1, NAT2, RDM1, SSTR4, RNF144A, CD34, HES2, DDX56, TBC1D24, BHLHE23, SH3TC1, CCN1, IGSF9B, DMRT2, LPCAT4,
HS6ST3, MAN2A1, PRSS58, TANC2, UTP14A, CLCN2, RRM2, INTS14, CCDC39, SNX25, RANBP9, DKKL1, RXFP1, PCMTD2, CCDC169-SOHLH2, CORO1A, TRAPPC12, C17orf75, RAD23B, ZDHHC23, KBTBD4, TNKS2, TNFRSF13C, ZFPM2, IL2RA,
SACK1F, FANCB, ADCY8, ITPRID1, ARRDC5, CCDC158, ZNF239, USP51, RHOBTB1, HCN1, STX3, TTK, RAB11FIP4, COL5A1, OR4N5, UQCC4, IQCF5, CAMK2A, ARFIP2, SMPDL3B, FBXW7, IREB2, TMEM200A, PLXNA1, ARG2,
SF3B1, RALGPS1, GPR176, OR1L6, FDX1, OR2V2

Low expression (369):
C2orf68, CDA, IFT70A, ACCS, MEPE, ASF1B, B3GNT8, MKRN1, GGT1, TRPC7, JMJD8, TBXAS1, WDSUB1, DLK1, PLCH1, RTP1, ADAMTS19, INO80C, SLC41A3, GPR45, SGPP1, EPB42, LYZL1, FAM227B, PRSS56,
ADAMTS12, CRABP1, KATNA1, HAUS4, AMACR, LRMDA, SLC9A3, CDC42EP5, MATN1, GPX7, IL15RA, NKAIN2, SFRP2, ANKRD2, PEAR1, SERPINA5, C3orf52, GAL, FGF19, ABHD5, COQ8B, FEZF1, DYRK1A, IL1A, PLBD1,
PABPC4, ABCD4, RASSF7, ZKSCAN8, SPAG1, DPAGT1, AIMP2, GMPS, ASB2, DNAAF2, EIF2B3, MAGEB5, XKR8, APOBEC4, PTGER2, SRBD1, GLB1L2, ADAM2, HAUS8, COL4A4, DHX29, HACD4, RMDN2, MGAM, ENO4,
LDHD, ZFAND5, PAG1, LIG1, CBY3, ALG9, SLC12A7, SELL, MRPS5, TMEM248, ADGRE1, FAM162A, FKBP14, SPRY1, RIN2, EFHD1, STEAP1, SNX8, RASSF1, BUB1, GASK1A, TMC1, GJD4, ARHGEF16, POLD2,
ENOX2, PARD6G, OR2T6, HTR7, IFT52, NLE1, TSR3, PCYT1B, FIMP1, TMLHE, ADH1C, ZXDC, ERCC4, E4F1, HIF3A, TMEM39B, HGFAC, TAP1, MELTF, TTC12, UNC13D, AKAP8, ZNF623, SHQ1, COX4I2,
NID2, MARVELD2, HLCS, LRRC43, DNAJC19, NELFE, SERPINA3, BID, TNK1, TMTC2, MAPK15, APOC2, TSPEAR, NCAPG, KRTCAP2, FAM149B1, CLCA1, ALDH16A1, ACMSD, NDUFAF1, RAD9B, WNT7B, RRAD, PAICS, OS9,
NUP133, CNGA2, LIAS, TRIB3, SELENOO, CRB1, COMTD1, KATNBL1, VPS16, GLS, POLR3E, EFNA4, MCTP1, PTGR2, DNAJC16, AIF1L, KCNJ13, THOC3, LGALS8, RNF138, RADIL, TTLL3, FRMD4A, IRF6, SSUH2,
MARCO, PHOSPHO2, CFAP95, WNT7A, UGT2B17, DDB2, ACADS, FBLN7, BBOX1, CAPSL, WDR43, AP4M1, MREG, SCPEP1, SPRYD4, MEP1A, METTL15, PLPP4, SHROOM1, MMP27, SMC1B, TSPAN4, LSM2, UBXN11, ASCC3,
KCNK7, PRR15L, DUSP28, RHOD, RNPC3, GTF3C5, TCIM, TMEM186, ETNK2, ABCA7, ACVR1C, IFRD2, DHX40, AMDHD2, CCDC137, A1BG, C12orf56, EPHX1, DPH7, AKR1B10, CCL19, FARS2, ODAD2, RNF224, XPA,
USP16, IL24, SNRNP27, EMILIN3, IRGM, HEXD, OOEP, MIP, DHCR7, IPO13, HACD1, CDKAL1, CCL28, SRPX, JAML, RPP40, TMA16, ABTB2, ERCC6L, MIOX, SLC33A1, NAPEPLD, CCDC181, SLC40A1, RBM11,
INIP, TEX28, DCPH1, METAP1D, PRKCH, TMED6, VIPR2, RANBP10, AOX1, KIF12, MRPS28, UCMA, DERL3, MED7, LRCH1, LAG3, MUSK, VPS72, UTP6, RBM5, GGN, CYP2U1, DHRS7, DDX60, ABCG2,
DPM3, ADCY4, PARP9, EBF1, DTNA, ZNF618, MORC4, TRDN, DNAJA4, SDCBP2, ENTPD2, ARL14, COL4A2, CCDC85A, ZSCAN20, RNF222, CCDC83, SUV39H2, MOB3A, ARG1, UBE2G2, MOGAT2, KERA, STOML3, COL8A2,
CGRRF1, BNIP1, GPHA2, AXL, TAP2, FASTKD4, ZC3H8, SLC29A1, KIF15, EFCAB7, AWAT1, PPCS, NEK5, CCRL2, PCDH17, FBRS, C3orf38, CHAD, TLR2, CPN1, ERCC8, VWA3A, VCP, MYBBP1A, SNX22,
TXNDC15, LDLRAP1, PCMTD1, CXCL10, L2HGDH, COX11, EGFL8, KARS1, BNIPL, ADGRG2, PTTG1IP, SLAIN2, ARHGAP22, TFPT, GCKR, SLC2A4, RCC1, JUND, IL13RA2, LMBR1L, GK, RABL2A, CXCR5, ARHGEF37, EHD4,
SOS1, TEX261, TMC7, ACACB, OSGIN1, CACNG4, CLDN14, PLET1, PTPN18, KCNE2, TRMT10A, DNAJB4, SMIM20, MBD3L1, CXCL16, ARMC12, ARF6, SPATA13, SERP1
